# GOBP_MEIOTIC_CELL_CYCLE

Organism: Homo sapiens
Source: MSigDB 2026.2.Hs, GO biological process

meiotic cell cycle

Members (253):
ANAPC1, ANAPC10, ANAPC11, ANAPC13, ANAPC15, ANAPC16, ANAPC2, ANAPC4, ANAPC5, ANAPC7, ANKLE1, ANKRD31, ASPM, ASZ1, ATM, AURKA, BAG6, BOLL, BRCA2, BRDT, BRIP1, BRME1, BTBD18, C14orf39, C1orf146,
C9orf78, CATSPERZ, CCNA1, CCNB1IP1, CDC16, CDC20, CDC23, CDC25A, CDC25B, CDC25C, CDC26, CDC27, CDCA2, CDK2, CENPS, CENPX, CHFR, CNTD1, CYP26B1, DCAF13, DDB1, DDX4, DMC1, DMRT1, DNMT3L,
DUSP1, DUSP13B, EDN1, EDNRA, EME1, EME2, ERCC4, EREG, ESPL1, FAM9A, FAM9B, FAM9C, FANCD2, FANCM, FBXO43, FBXO47, FBXO5, FIGNL1, FIRRM, FKBP6, FMN2, FOXJ2, FOXJ3, FZR1, GOLGA2,
GSK3B, HFM1, HORMAD1, HORMAD2, HSF2BP, HSF5, HSPA2, HUS1, HUS1B, IHO1, INCENP, ING2, INSR, KASH5, KATNAL2, KCTD19, KLHDC3, KNL1, LSM14B, M1AP, MAEL, MAJIN, MAPK15, MARF1, MEI1,
MEI4, MEIKIN, MEIOB, MEIOC, MEIOSIN, METTL3, MKI67, MLH1, MLH3, MND1, MOS, MOV10L1, MRE11, MSH4, MSH5, MSH6, MUS81, MYBL1, NANOS2, NCAPD2, NCAPD3, NCAPH, NCAPH2, NDC80, NPM2,
NPPC, NPR2, NUF2, NUMA1, OOEP, ORC4, P3H4, PDIK1L, PKMYT1, PLCB1, PLD6, PMS2, PRDM9, PSMA1, PSMA2, PSMA3, PSMA4, PSMA5, PSMA6, PSMA8, PSMB1, PSMB2, PSMB3, PSMB4, PSMB5,
PSMB6, PSMB7, PSMC3IP, PTEN, PTTG1, PTTG2, PTTG3P, RAB24, RAD1, RAD21, RAD50, RAD51, RAD51AP1, RAD51B, RAD51C, RAD51D, RAD54B, RAD54L, RBM46, REC114, REC8, REDIC1, RMI1, RNF212, RNF212B,
RPA1, RPL10L, SFR1, SGO1, SGO2, SHCBP1L, SHOC1, SIRT2, SIRT7, SKA1, SKA2, SKA3, SKP1, SLC25A31, SLC2A8, SLX4, SMC1A, SMC3, SMC4, SPATA22, SPDYA, SPIDR, SPIRE1, SPIRE2, SPO11,
STAG3, STK35, STRA8, SUN1, SWI5, SYCE1, SYCE1L, SYCE2, SYCE3, SYCP1, SYCP2, SYCP3, TAF1L, TDRD12, TDRD9, TDRKH, TERB1, TERB2, TESMIN, TEX11, TEX12, TEX14, TEX15, TEX19, TOP2A,
TOP2B, TOP3A, TOP6BL, TRIM75, TRIP13, TTK, TUBB8, TUBG1, TUBG2, TUBGCP2, TUBGCP3, TUBGCP4, TUBGCP5, TUBGCP6, UBR2, USP17L2, WASHC5, WEE2, XRCC2, YTHDC2, YTHDF2, ZCWPW1, ZFP42, ZNF541, ZSCAN21,
ZSWIM7, ZW10, ZWINT

Exact source: GO:0051321
